Organism: Homo sapiens
Source: KEA3, The Kinase Library library
Content: substrates predicted from peptide-array kinase motifs

Predicted substrates (68):
- SCARF1 (scavenger receptor class F member 1)
- LARP1 (La ribonucleoprotein 1, translational regulator)
- LAX1 (lymphocyte transmembrane adaptor 1)
- BLNK (B cell linker)
- LAT (linker for activation of T cells)
- LCP2 (lymphocyte cytosolic protein 2)
- NAPG (NSF attachment protein gamma)
- STK4 (serine/threonine kinase 4)
- PRKACB (protein kinase cAMP-activated catalytic subunit beta)
- UBR4 (ubiquitin protein ligase E3 component n-recognin 4)
- FLT3 (fms related receptor tyrosine kinase 3)
- AHNAK (AHNAK nucleoprotein)
- GCSAM (germinal center associated signaling and motility)
- MFAP1 (microfibril associated protein 1)
- STAP2 (signal transducing adaptor family member 2)
- BAP1 (BRCA1 associated deubiquitinase 1)
- HCLS1 (hematopoietic cell-specific Lyn substrate 1)
- ARAP3 (ArfGAP with RhoGAP domain, ankyrin repeat and PH domain 3)
- APC (APC regulator of Wnt signaling pathway)
- GCSAML (germinal center associated signaling and motility like)
- PRRC2A (proline rich coiled-coil 2A)
- ZNF598 (zinc finger protein 598, E3 ubiquitin ligase)
- ANTXR1 (ANTXR cell adhesion molecule 1)
- LRBA (LPS responsive beige-like anchor protein)
- VAV1 (vav guanine nucleotide exchange factor 1)
- CEP43 (centrosomal protein 43)
- RNF113A (ring finger protein 113A)
- DICER1 (dicer 1, ribonuclease III)
- SKAP2 (src kinase associated phosphoprotein 2)
- LAT2 (linker for activation of T cells family member 2)
- BCR (BCR activator of RhoGEF and GTPase)
- SH3BP2 (SH3 domain binding protein 2)
- BYSL (bystin like)
- YEATS2 (YEATS domain containing 2)
- LNPEP (leucyl and cystinyl aminopeptidase)
- PAG1 (phosphoprotein membrane anchor with glycosphingolipid microdomains 1)
- DDX41 (DEAD-box helicase 41)
- ABRAXAS2 (abraxas 2, BRISC complex subunit)
- ARID4B (AT-rich interaction domain 4B)
- PRRC2B (proline rich coiled-coil 2B)
- SF3B1 (splicing factor 3b subunit 1)
- SYAP1 (synapse associated protein 1)
- THEMIS2 (thymocyte selection associated family member 2)
- MLEC (malectin)
- EPB41L5 (erythrocyte membrane protein band 4.1 like 5)
- SKAP1 (src kinase associated phosphoprotein 1)
- IPO8 (importin 8)
- F5 (coagulation factor V)
- FCRL3 (Fc receptor like 3)
- RBM6 (RNA binding motif protein 6)
- GIT1 (GIT ArfGAP 1)
- PAWR (pro-apoptotic WT1 regulator)
- DBNL (drebrin like)
- MCC (MCC regulator of Wnt signaling pathway)
- MAP1B (microtubule associated protein 1B)
- ERBB3 (erb-b2 receptor tyrosine kinase 3)
- MCEMP1 (mast cell expressed membrane protein 1)
- CHD1 (chromodomain helicase DNA binding protein 1)
- SLC4A1 (solute carrier family 4 member 1 (Diego blood group))
- SON (SON DNA and RNA binding protein)
- PELP1 (proline, glutamate and leucine rich protein 1)
- POLR1A (RNA polymerase I subunit A)
- SF3A3 (splicing factor 3a subunit 3)
- EPB41L2 (erythrocyte membrane protein band 4.1 like 2)
- HBS1L (HBS1 like translational GTPase)
- DPF2 (double PHD fingers 2)
- PDCD5 (programmed cell death 5)
- ARAP1 (ArfGAP with RhoGAP domain, ankyrin repeat and PH domain 1)

Kinase: SYK (spleen associated tyrosine kinase)
